# regulation of dephosphorylation

Organism: Xenopus tropicalis
Source: Gene Ontology annotations
Aspect: biological process
Evidence codes: IEA electronic annotation

Any process that modulates the frequency, rate or extent of removal of phosphate groups from a molecule.

Genes annotated directly (1):
- ppp2r3c (protein phosphatase 2 regulatory subunit B', gamma): acts upstream of or within, IEA

Identifier: GO:0035303
Parent terms: is a regulation of metabolic process
Regulates: regulates dephosphorylation
